GO0045925 positive regulation of female receptivity
Mus musculus, miEAA, miRWalk GO mature

microRNAs (1):
- mmu-miR-297a-5p
